Organism: Gallus gallus
Source: Gene Ontology annotations
Aspect: biological process
Evidence codes: IBA biological aspect of ancestor

Genes annotated directly (1):
- PNP (purine nucleoside phosphorylase): involved in, IBA

GO term: deoxyguanosine catabolic process
The chemical reactions and pathways resulting in the breakdown of deoxyguanosine, a nucleoside consisting of the base guanine and the sugar deoxyribose.
Identifier: GO:0006161
Synonyms: deoxyguanosine breakdown; deoxyguanosine catabolism; deoxyguanosine degradation
Parent terms: is a 2'-deoxyribonucleoside catabolic process; is a purine deoxyribonucleoside catabolic process
